# axonal defasciculation (GO:0007414)

Organism: Drosophila melanogaster
Source: FlyEnrichr library GO Biological Process GeneRIF Predicted zscore
Set type: genes predicted for the term from their co-expression with genes already linked to it

Genes (26):
- Akap200 (A kinase anchor protein 200)
- aop (anterior open)
- Brf (Brf RNA polymerase III subunit)
- Dark (Death-associated APAF1-related killer)
- DCP2 (Decapping protein 2)
- Dg (Dystroglycan)
- disp (dispatched)
- fra (frazzled)
- Ge-1 (Ge-1)
- klar (klarsicht)
- kug (kugelei)
- kuz (kuzbanian)
- Map205 (Microtubule-associated protein 205)
- mys (myospheroid)
- Nipped-A (Nipped-A)
- Pak3 (Pak3)
- pod1 (pod1 coronin)
- RasGAP1 (Ras GTPase activating protein 1)
- sd (scalloped)
- Src42A (Src oncogene at 42A)
- tefu (telomere fusion)
- Tollo (tollo)
- unc-5 (unc-5)
- Vang (Van Gogh)
- Wnt5 (Wnt oncogene analog 5)
- zip (zipper)
